# geranylgeranyl diphosphate biosynthetic process

Organism: Macaca mulatta
Source: Gene Ontology annotations
Aspect: biological process
Evidence codes: IEA electronic annotation

The chemical reactions and pathways resulting in the formation of geranylgeranyl diphosphate.

Genes annotated directly: involved in, IEA (7):
PMVK, IDI1, HMGCS1, MVD, GGPS1, MVK, HMGCR

Identifier: GO:0033386
Synonyms: geranylgeranyl diphosphate anabolism; geranylgeranyl diphosphate biosynthesis; geranylgeranyl diphosphate formation; geranylgeranyl diphosphate synthesis
Parent terms: is a phospholipid biosynthetic process; is a terpenoid biosynthetic process; is a geranylgeranyl diphosphate metabolic process
